Compound: PD233771
Species: Homo sapiens
Database: Probes & Drugs

Targets (5):
- ALDH1A1 (aldehyde dehydrogenase 1 family member A1): biochemical pActivity 4.4
- MAPK1 (mitogen-activated protein kinase 1): biochemical pActivity 4.5
- MAPT (microtubule associated protein tau): biochemical pActivity 4.4
- NPSR1 (neuropeptide S receptor 1): biochemical pActivity 4.6
- RORC (RAR related orphan receptor C): biochemical pActivity 4.85
